# positive regulation of ion transport (GO:0043270)

Organism: Caenorhabditis elegans
Source: WormEnrichr library GO Biological Process 2018
Set type: genes annotated to a Gene Ontology biological process

Genes (11):
egl-30, unc-29, sphk-1, egl-21, rho-1, egl-8, unc-73, aex-3, egl-3, gar-3, aex-1
